serotonergic synapse
Sus scrofa, Gene Ontology annotations

A synapse that uses serotonin as a neurotransmitter.

Identifier: GO:0099154
Parent terms: is a synapse
Aspect: cellular component
Evidence codes: IEA electronic annotation

Genes annotated directly (1):
- HTR1B (5-hydroxytryptamine receptor 1B): is active in, IEA
